Organism: Homo sapiens
Source: miEAA, MNDR precursor

microRNAs (529):
hsa-mir-1322 hsa-mir-451a hsa-mir-498 hsa-mir-369 hsa-mir-660 hsa-mir-711 hsa-mir-409 hsa-mir-1234 hsa-mir-141 hsa-mir-497 hsa-mir-525 hsa-mir-575 hsa-mir-544b hsa-mir-1249 hsa-mir-516a-2 hsa-mir-205 hsa-mir-583 hsa-mir-181b-2 hsa-mir-144 hsa-mir-182 hsa-mir-181d hsa-mir-1296 hsa-mir-378b hsa-mir-508 hsa-mir-512-2
hsa-mir-93 hsa-mir-509-1 hsa-mir-320c-2 hsa-mir-1290 hsa-mir-495 hsa-mir-29a hsa-let-7b hsa-mir-26a-2 hsa-mir-499b hsa-mir-1246 hsa-mir-126 hsa-mir-520e hsa-mir-526b hsa-mir-513a-2 hsa-mir-107 hsa-mir-630 hsa-mir-1302-7 hsa-mir-133a-2 hsa-mir-26b hsa-mir-22 hsa-mir-3186 hsa-mir-615 hsa-let-7a-2 hsa-mir-129-1 hsa-mir-569
hsa-mir-214 hsa-mir-147a hsa-mir-613 hsa-mir-3151 hsa-mir-9-3 hsa-mir-320e hsa-mir-374a hsa-mir-610 hsa-mir-1-1 hsa-mir-941-4 hsa-mir-378f hsa-mir-96 hsa-mir-501 hsa-mir-516a-1 hsa-mir-873 hsa-mir-512-1 hsa-mir-526a-2 hsa-mir-500b hsa-mir-520c hsa-mir-18a hsa-mir-451b hsa-mir-564 hsa-mir-30d hsa-mir-105-1 hsa-mir-513a-1
hsa-mir-432 hsa-mir-185 hsa-mir-331 hsa-mir-323b hsa-mir-128-1 hsa-mir-3130-1 hsa-mir-519b hsa-mir-483 hsa-mir-524 hsa-mir-1909 hsa-mir-758 hsa-mir-454 hsa-let-7a-3 hsa-mir-561 hsa-mir-2110 hsa-mir-28 hsa-mir-25 hsa-mir-377 hsa-mir-1231 hsa-mir-1297 hsa-mir-548c hsa-mir-10b hsa-mir-577 hsa-let-7f-1 hsa-mir-183
hsa-mir-523 hsa-mir-520f hsa-mir-153-1 hsa-mir-320b-1 hsa-mir-513b hsa-mir-27b hsa-mir-550b-1 hsa-mir-514a-1 hsa-mir-32 hsa-mir-591 hsa-mir-659 hsa-mir-491 hsa-mir-3179-1 hsa-mir-550a-3 hsa-mir-15b hsa-mir-510 hsa-mir-155 hsa-mir-196b hsa-mir-20a hsa-mir-103a-2 hsa-mir-3179-3 hsa-mir-1303 hsa-mir-548d-1 hsa-mir-181a-2 hsa-let-7e
hsa-mir-216b hsa-mir-632 hsa-mir-378d-2 hsa-mir-1-2 hsa-mir-329-2 hsa-mir-190b hsa-mir-1827 hsa-mir-184 hsa-mir-323a hsa-mir-329-1 hsa-mir-1302-6 hsa-mir-224 hsa-mir-374b hsa-mir-30e hsa-mir-513c hsa-mir-296 hsa-mir-30a hsa-mir-202 hsa-mir-345 hsa-mir-103a-1 hsa-mir-518a-1 hsa-mir-197 hsa-mir-302b hsa-mir-518e hsa-mir-518a-2
hsa-mir-922 hsa-mir-492 hsa-mir-2355 hsa-mir-199a-2 hsa-mir-663b hsa-mir-151b hsa-mir-31 hsa-mir-124-3 hsa-mir-133a-1 hsa-mir-33b hsa-mir-3179-2 hsa-mir-378i hsa-mir-218-1 hsa-mir-100 hsa-mir-9-2 hsa-mir-1302-2 hsa-mir-376b hsa-mir-297 hsa-mir-503 hsa-mir-518b hsa-mir-378e hsa-mir-598 hsa-mir-519a-1 hsa-mir-1228 hsa-mir-1302-3
hsa-mir-1229 hsa-mir-424 hsa-mir-744 hsa-mir-4306 hsa-mir-19b-2 hsa-mir-885 hsa-mir-421 hsa-mir-338 hsa-mir-1293 hsa-mir-548a-3 hsa-mir-1179 hsa-mir-550a-2 hsa-mir-191 hsa-mir-95 hsa-mir-509-3 hsa-mir-944 hsa-mir-489 hsa-mir-1224 hsa-mir-376c hsa-mir-16-1 hsa-mir-507 hsa-mir-198 hsa-mir-518c hsa-mir-196a-2 hsa-mir-302f
hsa-mir-3196 hsa-mir-26a-1 hsa-mir-642a hsa-mir-146b hsa-mir-382 hsa-mir-593 hsa-mir-429 hsa-mir-520g hsa-mir-423 hsa-mir-106a hsa-mir-342 hsa-mir-718 hsa-mir-422a hsa-mir-127 hsa-mir-125b-2 hsa-mir-493 hsa-mir-378a hsa-mir-324 hsa-mir-137 hsa-mir-378d-1 hsa-mir-592 hsa-mir-7-3 hsa-mir-378c hsa-mir-504 hsa-mir-325
hsa-mir-210 hsa-mir-601 hsa-mir-640 hsa-mir-136 hsa-mir-646 hsa-mir-216a hsa-mir-1258 hsa-mir-383 hsa-mir-499a hsa-mir-1233-1 hsa-mir-664a hsa-mir-527 hsa-mir-376a-1 hsa-mir-657 hsa-mir-367 hsa-mir-320b-2 hsa-mir-101-1 hsa-mir-548a-2 hsa-mir-1305 hsa-mir-204 hsa-mir-516b-2 hsa-mir-149 hsa-mir-650 hsa-mir-622 hsa-mir-708
hsa-mir-215 hsa-mir-186 hsa-mir-1183 hsa-mir-302d hsa-mir-548a-1 hsa-mir-92a-1 hsa-mir-490 hsa-mir-298 hsa-mir-1302-4 hsa-mir-130a hsa-mir-335 hsa-mir-520d hsa-mir-647 hsa-mir-521-1 hsa-mir-1202 hsa-mir-199b hsa-mir-378h hsa-mir-19a hsa-mir-320a hsa-mir-455 hsa-mir-766 hsa-mir-1271 hsa-mir-181c hsa-mir-99b hsa-mir-617
hsa-mir-34c hsa-mir-370 hsa-mir-190a hsa-mir-1256 hsa-mir-30c-1 hsa-mir-521-2 hsa-mir-29b-2 hsa-mir-4257 hsa-mir-505 hsa-mir-339 hsa-mir-552 hsa-mir-584 hsa-mir-29b-1 hsa-mir-130b hsa-mir-520b hsa-mir-433 hsa-mir-103b-1 hsa-mir-133b hsa-mir-17 hsa-let-7d hsa-mir-135a-2 hsa-mir-1286 hsa-mir-187 hsa-mir-596 hsa-mir-675
hsa-mir-542 hsa-mir-194-1 hsa-mir-614 hsa-mir-152 hsa-mir-410 hsa-mir-520h hsa-mir-760 hsa-mir-488 hsa-mir-101-2 hsa-mir-143 hsa-let-7a-1 hsa-mir-431 hsa-mir-484 hsa-mir-373 hsa-mir-1266 hsa-mir-371a hsa-mir-320d-2 hsa-mir-148b hsa-mir-550a-1 hsa-mir-199a-1 hsa-mir-514a-2 hsa-mir-648 hsa-mir-1299 hsa-mir-320c-1 hsa-mir-34b
hsa-mir-146a hsa-mir-518f hsa-mir-557 hsa-mir-203a hsa-mir-621 hsa-mir-450a-2 hsa-mir-208a hsa-mir-3163 hsa-mir-211 hsa-mir-340 hsa-mir-7-1 hsa-mir-15a hsa-mir-29c hsa-mir-637 hsa-mir-544a hsa-mir-1260a hsa-mir-449a hsa-mir-519d hsa-mir-517c hsa-mir-330 hsa-mir-942 hsa-mir-129-2 hsa-mir-661 hsa-mir-1227 hsa-mir-629
hsa-mir-134 hsa-mir-3130-2 hsa-mir-571 hsa-mir-1245a hsa-mir-302e hsa-mir-328 hsa-mir-30c-2 hsa-mir-550b-2 hsa-mir-1302-8 hsa-mir-21 hsa-mir-671 hsa-mir-346 hsa-mir-301b hsa-mir-767 hsa-mir-122 hsa-mir-135a-1 hsa-mir-379 hsa-mir-138-1 hsa-mir-34a hsa-mir-200b hsa-mir-1245b hsa-mir-548b hsa-mir-765 hsa-mir-500a hsa-mir-487b
hsa-mir-128-2 hsa-mir-3148 hsa-mir-874 hsa-mir-450b hsa-mir-663a hsa-mir-2861 hsa-mir-532 hsa-mir-624 hsa-mir-941-1 hsa-mir-196a-1 hsa-mir-1323 hsa-mir-487a hsa-mir-10a hsa-mir-449b hsa-mir-300 hsa-mir-98 hsa-mir-599 hsa-mir-206 hsa-mir-519e hsa-mir-668 hsa-mir-514a-3 hsa-mir-567 hsa-mir-192 hsa-mir-124-2 hsa-mir-200a
hsa-mir-603 hsa-mir-222 hsa-mir-539 hsa-mir-140 hsa-mir-494 hsa-mir-302a hsa-mir-148a hsa-mir-188 hsa-mir-628 hsa-mir-526a-1 hsa-mir-1285-2 hsa-mir-154 hsa-let-7i hsa-mir-1285-1 hsa-mir-636 hsa-mir-142 hsa-mir-326 hsa-mir-23b hsa-mir-425 hsa-mir-320d-1 hsa-mir-642b hsa-mir-517a hsa-mir-1275 hsa-mir-106b hsa-mir-24-1
hsa-mir-302c hsa-mir-135b hsa-mir-612 hsa-mir-125a hsa-mir-452 hsa-mir-195 hsa-mir-1469 hsa-mir-551a hsa-mir-181a-1 hsa-mir-602 hsa-mir-181b-1 hsa-mir-27a hsa-mir-509-2 hsa-mir-1233-2 hsa-mir-448 hsa-mir-519a-2 hsa-mir-33a hsa-mir-9-1 hsa-mir-92b hsa-mir-124-1 hsa-mir-1471 hsa-mir-515-2 hsa-mir-381 hsa-mir-634 hsa-mir-658
hsa-mir-449c hsa-mir-19b-1 hsa-mir-153-2 hsa-mir-147b hsa-mir-221 hsa-mir-516b-1 hsa-mir-23a hsa-mir-506 hsa-mir-570 hsa-mir-92a-2 hsa-mir-520a hsa-mir-99a hsa-mir-633 hsa-mir-384 hsa-mir-151a hsa-mir-941-3 hsa-mir-365a hsa-mir-938 hsa-mir-638 hsa-mir-138-2 hsa-mir-24-2 hsa-mir-150 hsa-mir-103b-2 hsa-mir-145 hsa-mir-595
hsa-mir-652 hsa-mir-362 hsa-let-7f-2 hsa-mir-193a hsa-mir-548d-2 hsa-mir-7-2 hsa-mir-450a-1 hsa-let-7c hsa-mir-105-2 hsa-mir-365b hsa-mir-194-2 hsa-mir-30b hsa-mir-217 hsa-mir-655 hsa-mir-132 hsa-mir-337 hsa-let-7g hsa-mir-16-2 hsa-mir-572 hsa-mir-411 hsa-mir-522 hsa-mir-605 hsa-mir-1273c hsa-mir-933 hsa-mir-502
hsa-mir-20b hsa-mir-3940 hsa-mir-574 hsa-mir-1915 hsa-mir-608 hsa-mir-1207 hsa-mir-376a-2 hsa-mir-125b-1 hsa-mir-1302-1 hsa-mir-223 hsa-mir-363 hsa-mir-301a hsa-mir-515-1 hsa-mir-372 hsa-mir-485 hsa-mir-299 hsa-mir-1302-5 hsa-mir-212 hsa-mir-519c hsa-mir-193b hsa-mir-1181 hsa-mir-616 hsa-mir-18b hsa-mir-1301 hsa-mir-200c
hsa-mir-625 hsa-mir-139 hsa-mir-208b hsa-mir-378g

microRNA set: Cervical cancer
